Organism: Homo sapiens
Source: miEAA, miRPathDB KEGG mature

microRNAs (8):
- hsa-let-7b-5p
- hsa-miR-10b-5p
- hsa-miR-219b-3p
- hsa-miR-369-5p
- hsa-miR-484
- hsa-miR-662
- hsa-miR-6850-3p
- hsa-miR-7855-5p

microRNA set: Metabolic pathways
